# SIB-1757

Organism: Homo sapiens
Source: Harmonizome dataset DGIdb Drug Targets 2026
Set type: drug
Association: protein-drug associations by data aggregation and curation
Measurement: association by data aggregation

Genes (7):
- GRM5 (glutamate metabotropic receptor 5)
- MPHOSPH8 (M-phase phosphoprotein 8)
- NPC1 (NPC intracellular cholesterol transporter 1)
- RAB9A (RAB9A, member RAS oncogene family)
- CBX1 (chromobox 1)
- ATAD5 (ATPase family AAA domain containing 5)
- EHMT2 (euchromatic histone lysine methyltransferase 2)

Link: https://dgidb.org/results?searchType=drug&searchTerms=SIB-1757
